Gene set: positive regulation of calcium-mediated signaling
Species: Homo sapiens
Database: Harmonizome dataset GO Biological Process Annotations
Description: Any process that activates or increases the frequency, rate or extent of calcium-mediated signaling. (Gene Ontology, GO_0050850)
Link: http://amigo.geneontology.org/amigo/term/GO:0050850
Set type: biological process
Association: gene-biological process associations from curated gene annotations
Measurement: association by literature curation

Genes (25):
- ADA (adenosine deaminase)
- ADORA3 (adenosine A3 receptor)
- AKAP6 (A-kinase anchoring protein 6)
- CCL3 (C-C motif chemokine ligand 3)
- CD3E (CD3 epsilon subunit of T-cell receptor complex)
- CD4 (CD4 molecule)
- CD8A (CD8 subunit alpha)
- CDH13 (cadherin 13)
- CHP2 (calcineurin like EF-hand protein 2)
- CIB1 (calcium and integrin binding 1)
- FCER1A (Fc epsilon receptor Ia)
- IGF1 (insulin like growth factor 1)
- ITGAL (integrin subunit alpha L)
- L1CAM (L1 cell adhesion molecule)
- LMCD1 (LIM and cysteine rich domains 1)
- NEUROD2 (neuronal differentiation 2)
- P2RX2 (purinergic receptor P2X 2)
- P2RX3 (purinergic receptor P2X 3)
- P2RX4 (purinergic receptor P2X 4)
- P2RX5 (purinergic receptor P2X 5)
- SLC9A1 (solute carrier family 9 member A1)
- SYK (spleen associated tyrosine kinase)
- TRAT1 (T cell receptor associated transmembrane adaptor 1)
- TREM2 (triggering receptor expressed on myeloid cells 2)
- ZAP70 (zeta chain of T cell receptor associated protein kinase 70)
